coma
Homo sapiens, Harmonizome dataset HPO Gene-Disease Associations

Complete absence of wakefulness and content of conscience, which manifests itself as a lack of response to any kind of external stimuli. (Human Phenotype Ontology, HP_0001259)

Link: http://compbio.charite.de/hpoweb/showterm?id=HP:0001259
Set type: phenotype
Association: gene-phenotype associations by mapping disease genes to disease phenotypes
Measurement: association by data aggregation

Genes (60):
OTC, FOXRED1, NDUFS4, SLC25A15, ETFB, NDUFB9, CPT1A, MMUT, NDUFAF3, GLUD1, ETFA, CACNA1A, NDUFV2, MCCC1, NDUFAF4, BCKDHA, MC2R, NDUFAF2, PRF1, SLC22A5, GCK, PCCA, GK, ASS1, NDUFS1,
ATP7B, ABCC8, NDUFS2, SLC16A1, CPS1, ASL, SLC19A3, MMAB, NDUFAF1, HADH, ALDOB, INSR, SLC25A13, DBT, NDUFA11, FBP1, NAGS, BCKDHB, NDUFAF5, ATP1A2, NDUFB3, NDUFS6, SLC25A20, ETFDH, NUBPL,
PCCB, IVD, ACADM, HLCS, HMGCL, MMAA, NDUFA1, NDUFV1, RANBP2, NDUFS3
